Organism: Homo sapiens
Source: Alliance of Genome Resources disease annotations
Evidence codes: IAGP association of genotype and phenotype

Associated genes (1):
- FTH1 (ferritin heavy chain 1): implicated, IAGP

Disease: hemochromatosis type 5
A hemochromatosis that has material basis in heterozygous mutation in the FTH1 gene on chromosome 11q12.
Identifier: DOID:0111031
Synonyms: FTH1-associated iron overload; FTH1-related iron overload; HEREDITARY HEMOCHROMATOSIS TYPE 5; HFE5; iron overload, autosomal dominant
Parent terms: is a hemochromatosis
